X-linked chondrodysplasia punctata 1
Saccharomyces cerevisiae S288C, Alliance of Genome Resources disease annotations

A chondrodysplasia punctata that is characterized by maxillary hypoplasia, stippled chondrodystrophy, flat nasal tip and short columella, and that has material basis in a mutation in the ARSE gene on chromosome Xp22.

Identifier: DOID:0060292
Synonyms: ARSE-RELATED DISORDERS; ARSL-RELATED DISORDER; arylsulfatase E deficiency; Brachytelephalangic Chondrodysplasia Punctata; CDPX1; chondrodystrophia calcificans congenita
Parent terms: is a X-linked recessive disease; is a chondrodysplasia punctata
Evidence codes: IEA electronic annotation

Associated genes (1):
- ERG26 (sterol-4-alpha-carboxylate 3-dehydrogenase (decarboxylating)): implicated via orthology, IEA based on Nsdhl (Mmu)
